Organism: Homo sapiens
Source: Harmonizome dataset DISEASES Text-mining Gene-Disease Association Evidence Scores 2025
Set type: disease
Association: gene-disease associations from automated text-mining of biomedical literature
Measurement: association by text-mining

Genes (46):
IL5 IL4 CRIPT IL4R IL13 EPX TXNRD3 ADGRL1 IL10 CD4 TLR6 KCNMA1 CCL11 IFNG IL5RA IL9 ERV3-1 ERVFRD-1 RNASE2 CCR3 ERVW-1 PPP1R14A CCL3 DEFB118 IL9R
MAGEH1 TMEM150A FCAR DLG3 PLAAT4 IL2 TLR2 CD8A RNASE3 GPT2 TCOF1 LGMN RRAGC CHIA FIP1L1 IL17A DLG1 TBCA GPT URB1 ASCL5

Set: Loiasis
A filariasis that involves parasitic infection of the skin and eyes caused by the nematode Loa loa, which is transmitted through the bite of a deer fly or mango fly. The disease is characterized by episodic angioedema in the arms and legs, and cyst-like enlargements of the connective tissue around the sheaths of muscle tendons. Dead worms may cause chronic abscesses, which may lead to the formation of granulomatous reactions and fibrosis. (Human Disease Ontology, DOID_13523)
